IM-9
Homo sapiens, Enrichr library DepMap WG CRISPR Screens Sanger CellLines 2019

Set type: genes whose CRISPR knockout reduces the fitness of a cancer cell line
Resource: https://depmap.org/

Genes (374):
AASDHPPT ABHD17A ABHD17B ACIN1 ACTB ACTR3 ACTR8 ACVR2A AGAP6 AIFM2 AIRIM AK2 AKAP3 AKR1C2 ALG9 ALMS1 AMY1B ANKRD36 ANKRD49 ANO3 AP1AR AP3B1 APC APOBEC3D APOOL
ARF1 ARFRP1 ARHGAP26 ARHGAP6 ARL13B ARV1 ASH2L ATAD5 ATAT1 AZGP1 AZI2 BCL2 BCS1L BMP8A BOLA3 BPGM C18orf32 CAD CANX CAP1 CBFB CCAR1 CCND2 CCNT1 CCZ1B
CDAN1 CDIN1 CDIPT CDK2 CENPO CENPS-CORT CEP55 CFL1 CHORDC1 CHRFAM7A CKS2 CMTR1 CNOT1 CNOT4 CNTN1 COASY COX5A CSNK2A3 CSTF1 CTAG1B CTAGE9 CTSL CTU1 DDX3X DDX51
DDX55 DEFB103B DHODH DHPS DIS3 DNAAF10 DNLZ DOCK2 DPAGT1 DPY30 DRAM1 DTWD1 DYNLL1 EBF1 EDRF1 EED EIF2B1 EIF3L ELP2 ELP5 ENAH ENTPD7 ERBB4 ESCO2 ETNK1
EXOC7 FAM50A FANCC FANCI FDPS FECH FEN1 FKBPL FNTB FPGS GABPB1 GCLC GDE1 GET1 GET3 GET4 GFER GFPT1 GLS GNGT1 GOLGA6C GOLT1B GPX4 GTF2H4 GTF2IRD2
GTF3C3 GTF3C4 GTF3C5 GTPBP10 H2AB1 H2BC17 H2BC21 H2BC5 HEATR3 HEPN1 HGF HGS HIGD1A HIKESHI HNRNPA1L2 HOMER2 HSCB HSF2 HSP90B1 HUS1 ICE2 IDH3A IFNA13 IFNA16 IFT88
IKBKG IL9R IMMT IMPDH2 INO80B IPMK IRF4 ISCA1 ITPK1 KDM8 KDSR KEAP1 KIF15 KNTC1 KRT81 KRT86 KRTAP5-8 LAGE3 LCMT1 LIG1 LLPH LRP8 LRRC37A3 LSM10 MAD2L1BP
MAP1LC3B MAPK1 MAPRE1 MBTPS2 MCPH1 MDM2 MDM4 MFN1 MICOS10 MID1 MIS18A MMS19 MOCS3 MRPL11 MRPL16 MRPL17 MRPL23 MRPL24 MRPL28 MRPL38 MRPL41 MRPL45 MRPL47 MRPL57 MRPS25
MRPS34 MST1 MTHFD1 MUC20 MVD MYBL2 NAMPT NASP NBAS NDOR1 NDRG3 NDUFAF6 NELFA NHLRC2 NMI NMNAT1 NMRK1 NOC4L NOLC1 NOP53 NPRL2 NRAS NSMCE1 NUP58 OGDH
OIP5 OLA1 OXR1 OXSR1 PA2G4 PAX5 PCNP PCYT2 PDCD5 PDCD6IP PDE6H PEX14 PFAS PFDN1 PFN1 PGK1 PGS1 PIK3CA POLR1E POLRMT POT1 POTEE PPCS PPIL1 PPM1D
PPP2CA PPP2R2A PPP4R2 PPRC1 PRAC1 PRAMEF11 PRKRIP1 PRMT9 PSMG1 PSMG2 PTMA RAB1A RAB6A RAB7A RAD51AP1 RAD51B RAD51D RANBP1 RARS2 RB1CC1 RBM10 RBM27 RBM28 RBPJ REL
RER1 RFK RFWD3 RGS7 RHOA RHOG RIMBP3B RMI1 RNF207 ROCK1 RPL10 RPN2 RPP25L RRAGA RRAGC RTCB RTEL1 RTRAF SANBR SARS2 SASS6 SCLT1 SCLY SDHAF2 SDHB
SDHD SEPSECS SH3GL1 SHOC2 SINHCAF SMAGP SNAP23 SPANXA2 SPANXC SPANXN2 SSX4B STN1 SUMO2 SUPT4H1 SURF6 SUZ12 TACC3 TADA2B TAF13 TAF2 TAS2R43 TBL1XR1 TCEAL7 TEN1 THG1L
THOC6 TIMM22 TIMM23 TNP1 TNPO1 TPK1 TPRKB TRMT61A TRPM7 TSC2 TSLIG3B TUBB4B TXNDC16 TXNRD1 TYMS UBE2N UBE2T UGP2 UGT1A7 UMPS UROD USP18 USP7 UTP23 VBP1
VMA21 VMA22 VPS16 VPS35 VPS37A VPS41 VPS50 WDR24 WDR48 WDR55 WDR7 XKR9 XPO5 XRCC2 XRCC3 YARS2 YEATS4 ZBTB41 ZC3H11A ZCRB1 ZNF486 ZNF705D ZNF98 ZRSR2
